# GO0060042 retina morphogenesis in camera type eye

Organism: Mus musculus
Source: miEAA, miRWalk GO mature

microRNAs (4):
mmu-miR-122-5p, mmu-miR-134-5p, mmu-miR-34b-5p, mmu-miR-9-5p
